intestinal epithelial cell differentiation (GO:0060575)
Drosophila melanogaster, FlyEnrichr library GO Biological Process GeneRIF Predicted zscore

Set type: genes predicted for the term from their co-expression with genes already linked to it

Genes (27):
ed, Wnt5, Tollo, fs(1)h, Gug, jing, enok, Trl, robo2, ptc, dlp, trn, sstn, shg, disp, nkd, ec, pod1, Src42A, bowl, N, S, Ino80, mirr, Rok,
pzg, PDZ-GEF
